TG(20:0/22:5(4Z,7Z,10Z,13Z,16Z)/22:6(4Z,7Z,10Z,13Z,16Z,19Z))
Homo sapiens, Harmonizome dataset HMDB Metabolites of Enzymes

Link: http://www.hmdb.ca/metabolites/HMDB46073
Set type: metabolite
Association: protein-metabolite associations by manual literature curation
Measurement: association by literature curation

Genes (34):
- CPT1B (carnitine palmitoyltransferase 1B)
- MTTP (microsomal triglyceride transfer protein)
- LPL (lipoprotein lipase)
- LIPA (lipase A, lysosomal acid type)
- CPT1A (carnitine palmitoyltransferase 1A)
- APOA5 (apolipoprotein A5)
- PNLIPRP2 (pancreatic lipase related protein 2 (gene/pseudogene))
- MOGAT3 (monoacylglycerol O-acyltransferase 3)
- CD36 (CD36 molecule (CD36 blood group))
- APOA1 (apolipoprotein A1)
- APOA4 (apolipoprotein A4)
- CPT2 (carnitine palmitoyltransferase 2)
- LIPG (lipase G, endothelial type)
- P4HB (prolyl 4-hydroxylase subunit beta)
- CEL (carboxyl ester lipase)
- PLB1 (phospholipase B1)
- MOGAT2 (monoacylglycerol O-acyltransferase 2)
- MGLL (monoglyceride lipase)
- PNPLA4 (patatin like domain 4, phospholipase and triacylglycerol lipase)
- DGAT2 (diacylglycerol O-acyltransferase 2)
- DGAT1 (diacylglycerol O-acyltransferase 1)
- APOB (apolipoprotein B)
- LIPC (lipase C, hepatic type)
- LIPE (lipase E, hormone sensitive type)
- APOE (apolipoprotein E)
- MOGAT1 (monoacylglycerol O-acyltransferase 1)
- SLC27A1 (solute carrier family 27 member 1)
- APOC3 (apolipoprotein C3)
- CETP (cholesteryl ester transfer protein)
- LIPF (lipase F, gastric type)
- PNLIP (pancreatic lipase)
- CES1 (carboxylesterase 1)
- PNLIPRP1 (pancreatic lipase related protein 1)
- PNPLA3 (patatin like domain 3, 1-acylglycerol-3-phosphate O-acyltransferase)
